Organism: Candidozyma auris
Source: Gene Ontology annotations
Aspect: biological process
Evidence codes: IEA electronic annotation

Genes annotated directly (2):
- B9J08_000365: acts upstream of or within, IEA
- CJI97_000365: acts upstream of or within, IEA

Further genes annotated to more specific terms (14):
CJI97_001040, XOG1, KRE6, B9J08_000049, CJI97_003275, FKS1, KRE6b, PGA4, FKS2, B9J08_000050, B9J08_000384, CJI97_000983, CJI97_001045, B9J08_005581

GO term: polysaccharide metabolic process
The chemical reactions and pathways involving a polysaccharide, a polymer of many (typically more than 10) monosaccharide residues linked glycosidically.
Identifier: GO:0005976
Synonyms: polysaccharide metabolism
Parent terms: is a carbohydrate metabolic process; is a macromolecule metabolic process
Child terms with annotated genes: polysaccharide biosynthetic process (11); cell wall polysaccharide metabolic process (6); glucan metabolic process (14)
